microRNA: cfa-miR-8892
Species: Canis lupus familiaris
Database: miRDB v6.0
Method: targets predicted by MirTarget, scored from 50 to 100; a score above 80 is most likely real

Predicted targets, score 80 to 90 (30):
- HOXD8 (homeobox D8)
- CHD8 (chromodomain helicase DNA binding protein 8)
- ADGRF5 (adhesion G protein-coupled receptor F5)
- ZBTB22 (zinc finger and BTB domain containing 22)
- KDM6A (lysine demethylase 6A)
- RPAP1 (RNA polymerase II associated protein 1)
- ANKRD50 (ankyrin repeat domain containing 50)
- HOXD1 (homeobox D1)
- RPP14 (ribonuclease P/MRP subunit p14)
- PPM1G (protein phosphatase, Mg2+/Mn2+ dependent 1G)
- NPHP3 (nephrocystin 3)
- MAP3K2 (mitogen-activated protein kinase kinase kinase 2)
- MGAT2 (alpha-1,6-mannosyl-glycoprotein 2-beta-N-acetylglucosaminyltransferase)
- GNL3 (G protein nucleolar 3)
- DNAJB3 (DnaJ heat shock protein family (Hsp40) member B3)
- EPC1 (enhancer of polycomb homolog 1)
- CETN3 (centrin 3)
- CYP2J2 (cytochrome P450 family 2 subfamily J member 2)
- SLC12A1 (solute carrier family 12 member 1)
- MBNL1 (muscleblind like splicing regulator 1)
- CA10 (carbonic anhydrase 10)
- CKAP5 (cytoskeleton associated protein 5)
- TXNDC9 (thioredoxin domain containing 9)
- CFAP58 (cilia and flagella associated protein 58)
- DNAAF10 (dynein axonemal assembly factor 10)
- MMRN1 (multimerin 1)
- ZFP64 (ZFP64 zinc finger protein)
- VEGFA (vascular endothelial growth factor A)
- FGF9 (fibroblast growth factor 9)
- MCM9 (minichromosome maintenance 9 homologous recombination repair factor)

Predicted targets, score 90 to 100 (12):
- PURA (purine rich element binding protein A)
- GLYR1 (glyoxylate reductase 1 homolog)
- PPDPFL (pancreatic progenitor cell differentiation and proliferation factor like)
- ITGBL1 (integrin subunit beta like 1)
- IRX2 (iroquois homeobox 2)
- ADRB2 (adrenoceptor beta 2)
- MTMR6 (myotubularin related protein 6)
- TIGD4 (tigger transposable element derived 4)
- ITPRID1 (ITPR interacting domain containing 1)
- AIF1L (allograft inflammatory factor 1 like)
- CCDC122 (coiled-coil domain containing 122)
- SORBS2 (sorbin and SH3 domain containing 2)

Transcript models since retired from RefSeq, score 80 or more (85):
- XM_005615593
- XM_005616962
- XM_005616963
- XM_005617273
- XM_005617274
- XM_005624298
- XM_005625228
- XM_005625231
- XM_005626399
- XM_005629356
- XM_005629357
- XM_005629360
- XM_005629372
- XM_005630886
- XM_005631742
- XM_005634577
- XM_005634579
- XM_005634581
- XM_005634582
- XM_005634583
- XM_005634584
- XM_005634585
- XM_005634586
- XM_005635886
- XM_005637960
- XM_005638768
- XM_005641004
- XM_005641005
- XM_005641006
- XM_005641007
- XM_005641008
- XM_014106546
- XM_014106692
- XM_014106693
- XM_014109330
- XM_014109617
- XM_014110398
- XM_014110399
- XM_014110400
- XM_014110401
- XM_014110605
- XM_014110606
- XM_014110607
- XM_014110608
- XM_014110861
- XM_014110862
- XM_014112851
- XM_014117813
- XM_014118665
- XM_014119156
- XM_014119412
- XM_014119414
- XM_014119415
- XM_014119416
- XM_014119417
- XM_014119418
- XM_014120105
- XM_014120106
- XM_014120107
- XM_014120108
- XM_014120109
- XM_014120110
- XM_014120111
- XM_014120112
- XM_014120113
- XM_014120114
- XM_014120115
- XM_014120116
- XM_014120117
- XM_014120120
- XM_014120121
- XM_014120122
- XM_014120123
- XM_014120124
- XM_014120125
- XM_014120126
- XM_014120131
- XM_014121133
- XM_014121134
- XM_014121135
- XM_014121136
- XM_014121137
- XM_014122728
- XM_545282
- XM_861130
